microRNA set: nucleoside diphosphate catabolic process (GO:0009134)
Species: Mus musculus
Database: miEAA, GO Annotations indirect mature

microRNAs (20):
mmu-miR-1187, mmu-miR-1198-5p, mmu-miR-139-5p, mmu-miR-149-5p, mmu-miR-15a-5p, mmu-miR-181a-5p, mmu-miR-24-3p, mmu-miR-3082-5p, mmu-miR-362-5p, mmu-miR-466a-5p, mmu-miR-466d-5p, mmu-miR-466e-5p, mmu-miR-466i-5p, mmu-miR-466k, mmu-miR-466l-5p, mmu-miR-466p-5p, mmu-miR-511-3p, mmu-miR-5135, mmu-miR-758-3p, mmu-miR-7b-5p
